CSF1R-related brain malformation and osteopetrosis
Danio rerio, Alliance of Genome Resources disease annotations

A neuroaxonal dystrophy that has material basis in heterozygous mutations in CSF1R and causes adult-onset leukoencephalopathy with axonal spheroids and pigmented glia, characterized by progressive cognitive and motor impairment and seizures in the fourth to fifth decade of life.

Identifier: DOID:0070343
Synonyms: infantile osteopetrosis and neuronal storage disease; osteopetrosis and infantile neuroaxonal dystrophy; osteoporosis and infantile neuroaxonal dystrophy; prenatal axonal dystrophy and osteopetrosis
Parent terms: is a osteopetrosis; is a neuroaxonal dystrophy
Evidence codes: TAS traceable author statement

Associated genes (1):
- csf1ra (colony stimulating factor 1 receptor, a): implicated, TAS (j4e1) PMID:30982608
